GO term: cell maturation
Species: Drosophila melanogaster
Database: Gene Ontology annotations
Description: The cellular developmental process, independent of morphogenetic (shape) change, that is required for a specific cell to attain its fully functional state.
Identifier: GO:0048469
Parent terms: is a cellular developmental process; is a anatomical structure maturation; part of cell development
Child terms with annotated genes: oocyte maturation (4); oocyte construction (119); neuron maturation (48); sperm capacitation (2)
Aspect: biological process
Evidence codes: IEA electronic annotation

Genes annotated directly (1):
- Dhc64C (Dynein heavy chain 64C): involved in, IEA

Further genes annotated to more specific terms (167):
Dcp-1, smg, nanos, SkpA, CSN5, btz, spz, fusl, bai, bru1, Rab6, chb, papi, Uvrag, sog, spn-F, psq, spir, Sry-delta, chic, shep, CalpA, ea, alpha-Spec, gammaTub37C,
tld, Pi3K59F, Pvf3, capt, heph, osk, lsn, 14-3-3epsilon, DCP2, enc, muskelin, aub, BicD, Sox14, Egfr, Lis-1, scrib, Ca-beta, Drice, lic, Mical, ftz-f1, loco, cic, armi,
slmb, Ras85D, usp, CG7483, Tbcb, Vps28, mon2, Fmr1, krimp, tej, Chc, cuff, Dg, vas, orb, Atg6, grk, dpp, msps, Grip75, Khc, lost, wek, Moe, CkIIbeta,
rump, SMC1, DCTN2-p50, EcR, Dronc, wbl, Pat1, cni, Hsp83, CalpB, Kots, egh, mfr, asun, Vps36, stau, Tm1, l(2)gl, 14-3-3zeta, ced-6, wisp, aPKC, sqh, mop, gus,
SA1, vtd, Vps4, Rab11, spn-E, Usp8, eff, Rok, sktl, sll, flw, sel, CkIIalpha, SmD3, csul, drpr, Hrs, Hrb27C, Pvr, TSG101, Pka-C1, baz, Imp, tsu, Stam,
Grip128, Hr51, capu, shrb, kat-60L1, Pc, plum, DCP1, Elp6, Lkb1, tud, Pka-R1, dlg1, IKKepsilon, Mer, Rim, glo, qin, Uba1, Hydr2, swa, Ca-alpha1D, Rbsn-5, sqd, Vps15,
par-1, exu, Pvf2, kis, jvl, fs(1)K10, Ge-1, mir-184, mael, egl, Vps25, Syp, cac, vls, mago, cnc, milt
